cerebellum fissure
Mus musculus, Alliance of Genome Resources curated wild-type expression

Identifier: EMAPA:37818
Parent terms: part of cerebellum
Aspect: anatomical structure

Genes expressed here (1):
- Fabp7 (fatty acid binding protein 7, brain): (TS28, immunohistochemistry) PMID:31586559
